GO0048156 tau protein binding
Homo sapiens, miEAA, miRWalk GO mature

microRNAs (33):
hsa-let-7b-5p hsa-miR-124-3p hsa-miR-148a-3p hsa-miR-149-5p hsa-miR-151a-3p hsa-miR-153-3p hsa-miR-155-5p hsa-miR-181a-5p hsa-miR-18a-3p hsa-miR-192-5p hsa-miR-197-3p hsa-miR-199b-5p hsa-miR-215-5p hsa-miR-23a-3p hsa-miR-26a-5p hsa-miR-29a-3p hsa-miR-29b-3p hsa-miR-324-5p hsa-miR-328-3p hsa-miR-335-5p hsa-miR-423-5p hsa-miR-425-5p hsa-miR-433-3p hsa-miR-484 hsa-miR-615-3p
hsa-miR-7-5p hsa-miR-744-5p hsa-miR-760 hsa-miR-877-3p hsa-miR-92a-3p hsa-miR-92b-3p hsa-miR-99b-3p hsa-miR-99b-5p
